# HOXB2 (homeobox B2)

Organism: Homo sapiens
Source: ChEA3 tissue library, fibroblast
Content: genes co-expressed with the factor in samples of this tissue

Co-expressed genes (300):
HOXB6, GNG5, CNN3, HOXB3, KRT10, SNX3, CLTA, RAB2A, CRIP2, HOXB7, RAB1A, FAM174A, LYPD1, TFG, TNFSF4, RRAGA, ARPC5, C18orf32, SARAF, HOXB5, KDELR2, LRRC17, LGALS3, PYURF, RTL8C,
ATP6V1F, UBE2E3, MLLT11, YWHAQ, ARF4, TSPAN3, AP3S1, PTP4A1, CARD16, NDUFAB1, SBDS, GUK1, S100A10, PDCD5, EID1, COPE, DCUN1D5, LYSMD2, F2R, HEXB, FLYWCH2, OVCA2, NPTN, EMC6, PNMA1,
BAALC, ATP6V0B, ARPC2, GSTO1, MYDGF, CYC1, UBE2D1, PFN2, TBCB, SEC61B, ITFG1, YIF1A, TCEAL9, GALNS, ATP5MK, DKK3, SEC61G, GLRX2, EMP3, PFN1, RAP1B, UCHL1, GPR37, MLF2, CCN2,
SH3BGRL, GABARAPL2, GLRX3, STK17A, NICOL1, TMEM160, CTHRC1, STRAP, PRAF2, HSPB8, ATP6AP2, RHOC, CTD-2021K4.1, FTSJ1, RNASEK, YIF1B, AKR7A2, TMSB4X, LDOC1, ITM2B, LAMTOR5, CD164, NCBP2AS2, ATP6AP1, MICU2,
PRSS23, TIMP1, PDLIM4, RAB6A, RAB18, ZFYVE21, SNRPE, CAVIN3, SCAND1, DAD1, PDIA3, MPC2, CST3, PSMD14, ATP6V1G1, RABAC1, ZFAND6, NDUFS8, TGFBI, TMEM147, MPG, PRELID1, ELOVL1, ABHD12, ACTG2,
DGCR6L, DNPH1, TNFRSF12A, HDIP1, PHLDA2, GTF3C6, FZD6, LY96, TCEAL8, LAPTM4A, TMEM9B, ZDHHC16, PRDX4, ZFPL1, ANXA5, TUBA1A, MAP1LC3B, EMC7, SUB1, UBE2Q2, CALM2, POPDC3, TM4SF1, GOLT1B, DAP,
TMEM70, CTSA, DSTN, S100A16, UBE2J2, ZNF706, SLC39A3, PPP2CA, FBXL15, IKBIP, PSMB1, RAB5IF, DCTN6, FHL3, CLU, HOXB4, RPL37P2, CD59, CHIC2, TMEM165, LLNLR-285B5.1, RP4-654H19.2, PCMT1, SLC35B2, CDO1,
CCND3, DNAJC1, SDF2L1, CRYZ, KIFBP, ZNHIT2, SCCPDH, JTB, NALF1, OST4, CDH6, NACAD, HNRNPH2, NAPRT, SHARPIN, YWHAZ, MRPL34, SCOC, UBLCP1, DPM2, SH3BGRL3, AC104451.2, WLS, SELENOF, PHLDA1,
RP11-613F7.1, PEPD, SRP14, TPST2, MIF, LURAP1L, MFSD1, TBCC, SDC2, SUGCT, TMEM230, COMMD3, RARS1, TES, PAIP1, BBLN, TM2D2, GTF2A2, FAM174C, ATP6V0D1, CMAS, SMIM29, PLAU, ERLEC1, DASS-161H22.6,
DNAJB9, RCE1, EDIL3, NDUFB10, ISCU, S100A13, VDAC2, CDC50A, DEGS1, NAGK, MAP1LC3A, TMEM200C, HINT2, PDLIM7, TUSC3, TSPO, CALM1, RWDD4, UBE2D3, FUCA2, UBB, GFUS, NDUFC2, DNAJB11, L3HYPDH,
VBP1, FAM32A, MRPL41, PPA1, MT-ND4L, TMSB10, WDR18, MINPP1, MORN2, CLIC1, COMMD7, CHMP6, SLC22A16, BMAL1, PPA2, SPTB, C11orf24, IGFBP6, PDCD6, PLK2, TMEM205, ARF1, B4GALT7, HNRNPA3P4, PPP1R14A,
UXS1, METTL26, CARNS1, TIMM23, PORCN, COTL1, SMIM15, METTL23, NOP10, NTM, MARCHF5, PSMD10, ADIPOR1, NDUFB3, SPNS1, CNBP, ANTKMT, SDHAF1, JOSD2, DUSP14, SMIM12, NXT1, SLC38A5, MORF4L2, TACO1
